# negative regulation of appetite

Organism: Sus scrofa
Source: Gene Ontology annotations
Aspect: biological process
Evidence codes: IBA biological aspect of ancestor; IEA electronic annotation; ISS sequence or structural similarity

Any process that reduces appetite.

Genes annotated directly (1):
- CARTPT (CART prepropeptide): involved in, IEA; IBA; ISS

Genes annotated directly: involved in, IEA (5):
- GPR45 (G protein-coupled receptor 45)
- LEP (leptin)
- MC4R (melanocortin 4 receptor)
- NENF (neudesin neurotrophic factor)
- PPARA (peroxisome proliferator activated receptor alpha)

Further genes annotated to more specific terms (1):
MKKS

Identifier: GO:0032099
Synonyms: down regulation of appetite; down-regulation of appetite; downregulation of appetite
Parent terms: is a negative regulation of response to food; is a regulation of appetite
Child terms with annotated genes: negative regulation of appetite by leptin-mediated signaling pathway (2)
